response to intra-S DNA damage checkpoint signaling
Rattus norvegicus, Gene Ontology annotations

A process that occurs in response to signals generated as a result of intra-S DNA damage checkpoint signaling.

Identifier: GO:0072429
Synonyms: intra-S DNA damage checkpoint effector process; response to signal involved in intra-S DNA damage checkpoint
Parent terms: is a response to DNA damage checkpoint signaling
Aspect: biological process
Evidence codes: IEA electronic annotation; ISO sequence orthology

Genes annotated directly (4):
- Mus81 (MUS81 structure-specific endonuclease subunit): acts upstream of or within, ISO
- Slx4 (SLX4 structure-specific endonuclease subunit): acts upstream of or within, ISO
- Fbh1 (F-box DNA helicase 1): acts upstream of or within, ISO | involved in, IEA
- Eme1 (essential meiotic structure-specific endonuclease 1): acts upstream of or within, ISO
